Organism: Mus musculus
Source: TFLink, small-scale evidence

Targets (2):
- Prdm1 (PR domain containing 1, with ZNF domain): chromatin immunoprecipitation assay, inferred by curator [GTRD, TRRUST]; PMID 22116829, 20176957, 29087512, 27924024
- Ifi202b (interferon activated gene 202B): chromatin immunoprecipitation assay, inferred by curator [GTRD, TRRUST]; PMID 22116829, 29087512, 27924024

Transcription factor: Irf5 (interferon regulatory factor 5)
